Organism: Aspergillus nidulans FGSC A4
Source: Gene Ontology annotations
Aspect: molecular function
Evidence codes: IBA biological aspect of ancestor

Genes annotated directly (2):
- ANIA_06168: enables, IBA
- ANIA_06933: enables, IBA

GO term: malate dehydrogenase (decarboxylating) (NAD+) activity
Catalysis of the reaction: (S)-malate + NAD+ = pyruvate + CO2 + NADH.
Identifier: GO:0004471
Synonyms: malate dehydrogenase (oxaloacetate-decarboxylating) activity
Parent terms: is a malic enzyme activity; is a oxidoreductase activity, acting on the CH-OH group of donors, NAD or NADP as acceptor
